RREB1 (ras responsive element binding protein 1)
Homo sapiens, ChEA3 tissue library, muscle

Content: genes co-expressed with the factor in samples of this tissue

Co-expressed genes (300):
ARID1B, KMT2C, HECTD4, HERC2, ZZEF1, FAM193A, CIITA, DNAH1, TNRC6C, ASH1L, VPS13D, DNHD1, RALGAPA2, ZBTB16, AFF1, PPARGC1B, FOXK1, ZXDC, KANSL1, OBSCN, PCNT, MDM4, ZFYVE26, NCOR1, TNRC6B,
ACACB, HUWE1, MDN1, FGD2, KIAA1217, RP11-274B21.1, CLASP1, SETBP1, RP11-188C12.2, KAT6A, SPATA31G1, ZBTB20, SYNE2, DMD, INSR, NFIA, LRRC37A2, CLMN, MPV17L, MRTFB, OTUD7B, PHYKPL, GIGYF2, SSH2, CHD2,
CH17-472G23.4, DIP2A, HTT, POLR2J3, EHMT1, TAF1, AKAP13, AP000347.2, PPM1L, UBN2, NPIPB4, TTN, INO80D, ZNF407, CECR2, STAG3, MED13L, BAZ2B, HDAC4, HMCN2, MCF2L, SLCO2B1, RALGAPA1, PRDM2, NEB,
MYO18B, SMG1P5, ACAP1, ZNF814, SVIL, ATXN7, SMYD4, SMG1P4, SPDYE16, HMBOX1, SPEN, WDR7, SLC52A1, TUT4, STON2, SPTB, LRCH3, FANCC, UBR4, GPATCH2L, CARINH, RYR1, MTMR3, AKAP9, DDI2,
STAB1, SYNE1, ZNF236, RBSN, HELZ, ZNF652, VWF, NRDE2, MAP4, TLN2, KMT2D, SMG1P1, UVSSA, MTR, RP11-1023L17.2, VPS53, GARRE1, USP54, SNX27, SMG1, PLEKHM1P1, ZNF264, PCDHGA8, CLEC16A, HERC1,
SETD2, BRD10, PREX2, MAVS, LCOR, TACC2, ANK2, CEP68, AMOTL1, CROCCP3, ZNF91, PCDHGB8P, TSPYL6, USP31, CXCR6, HIVEP2, LNPEP, FHIP1A, TRPV1, NHLRC2, SHE, CELF1, SHROOM4, PPP1R9A, TEP1,
SOX6, CPEB4, RBM15, MYO9A, ZC3H6, HERC2P9, STAG3L5P, RC3H1, DYRK1A, CREBBP, POLR2J2, PCM1, MECP2, PER2, LRIG2, ARL17B, PHC3, BPTF, PLEKHM3, ANO2, SMARCA2, ITIH6, CEP350, USF3, CDH23,
LIG3, ZBTB37, WASH5P, PDE4DIP, ZNF552, KALRN, N4BP2L2, ITGAD, SFXN5, KIF1B, TBC1D8, TMEM63A, NR2C2, KMT2A, SFMBT2, PIAS2, STAG3L3, CHD7, SYT2, ELMO1, USP24, CMYA5, RP11-175B9.2, UBR5, TTBK2,
ATXN1, AKAP6, TULP4, MAST4, LARP4B, LONP2, BLTP1, TET2, RBM33, RIF1, BICRAL, RAB11FIP1P1, NUTM2G, ACOX1, ABCC9, CBFA2T2, CDK5RAP2, CASTOR2, ZNF7, CLIP1, ZBTB43, PDZD2, SDHAP2, GREB1L, NCOA2,
MAPKAPK5, LMTK2, KIAA1671, CFLAR, KDM3B, KDM7A, ARHGAP10, PARD3, LINC02210, ATAD2B, HOOK3, ZNF460, TCF7, ELF2, PDE4D, SFSWAP, SLC16A10, ZNF70, TNRC6A, ESR2, ANKHD1, SLC60A2, SECISBP2, HECTD1, ZNF250,
ZBTB25, GABPB2, ATF7IP, RORA, MARCHF6, FOXN3, SMG1P3, ZNF587, GATAD2B, BRWD1, SORBS1, RP11-252A24.2, STARD9, UNC13B, INPP5D, INPP4A, NSD1, P2RX5-TAX1BP3, CD163, KAT6B, SPDYE10, ALPK3, HYPK, RLIMP1, XIRP2,
ARIH1, VPS13C, ZBTB40, ARHGEF12, ZCCHC2, NOL9, CSF1R, MYO18A, MARK3, SLC51A, ATG2B, MTOR, BEST3, KRT18P31, ABCA5, HERC2P3, DOCK8, WDR91, GAPVD1, SPG11, DUOX1, MIDEAS, UBAP1L, RYR3, RP11-823P9.3
